# Axial muscle atrophy

Organism: Homo sapiens
Source: Human Phenotype Ontology gene annotations

Genes with this phenotype in their diseases (1):
- PLEC (plectin): Plectin-related limb-girdle muscular dystrophy R17 (ORPHA:254361, frequent)

Identifier: HP:0040287
Parent terms: is a Abnormal axial muscle morphology
